Gene list: Yaba-like disease virus 77R protein (gene: 77R)
Species: Homo sapiens
Database: Enrichr library Virus-Host PPI P-HIPSTer 2020
Set type: human proteins that interact, or are predicted to interact, with a virus or viral protein
Resource: http://phipster.org/

Genes (15):
- BAG3 (BAG cochaperone 3)
- YWHAZ (tyrosine 3-monooxygenase/tryptophan 5-monooxygenase activation protein zeta)
- SRC (SRC proto-oncogene, non-receptor tyrosine kinase)
- YWHAG (tyrosine 3-monooxygenase/tryptophan 5-monooxygenase activation protein gamma)
- TRIB3 (tribbles pseudokinase 3)
- BRCA1 (BRCA1 DNA repair associated)
- YWHAQ (tyrosine 3-monooxygenase/tryptophan 5-monooxygenase activation protein theta)
- VARS1 (valyl-tRNA synthetase 1)
- EZR (ezrin)
- TUBB (tubulin beta class I)
- YWHAE (tyrosine 3-monooxygenase/tryptophan 5-monooxygenase activation protein epsilon)
- GRB2 (growth factor receptor bound protein 2)
- EP300 (EP300 lysine acetyltransferase)
- YWHAH (tyrosine 3-monooxygenase/tryptophan 5-monooxygenase activation protein eta)
- YWHAB (tyrosine 3-monooxygenase/tryptophan 5-monooxygenase activation protein beta)
